SH3GL2 (Homo sapiens): relations recorded in MSigDB transcription factor motif sets

SH3GL2 has its expression controlled by ESRRA; NFIL3; RORA; SF1; TCF3; ZEB1.